GO term: ubiquitin ligase complex scaffold activity
Species: Rattus norvegicus
Database: Gene Ontology annotations
Description: The binding activity of a molecule that brings together an ubiquitin ligase and an ubiquitin ligase-substrate adaptor, permitting those molecules to function in a coordinated way.
Identifier: GO:0160072
Parent terms: is a protein complex scaffold activity
Aspect: molecular function
Evidence codes: IBA biological aspect of ancestor; IEA electronic annotation; ISO sequence orthology; ISS sequence or structural similarity

Genes annotated directly (10):
- Cul7 (cullin 7): enables, IBA; ISO
- Skp1 (S-phase kinase-associated protein 1): enables, ISO
- Cul9 (cullin 9): enables, IBA
- Cul1 (cullin 1): enables, IBA; IEA; ISO
- Cul2 (cullin 2): enables, ISO
- Ddb1 (damage-specific DNA binding protein 1): contributes to, ISO | enables, ISO
- Cul4b (cullin 4B): contributes to, ISO | enables, IBA
- Cul5 (cullin 5): enables, ISS; IBA; ISO
- Cul4a (cullin 4A): enables, ISO
- Cul3 (cullin 3): enables, IBA; IEA; ISO
